regulation of synaptic vesicle endocytosis
Homo sapiens, Harmonizome dataset SynGO Synaptic Gene Annotations

Any process that modulates the frequency, rate or extent of synaptic vesicle endocytosis. (Gene Ontology, GO_1900242)

Set type: biological term
Association: gene-biological terms associations from curated gene annotations
Measurement: association by literature curation

Genes (24):
ACTB, ACTG1, ARPC3, BCL2L1, BLTP1, CXADR, DGKQ, KCNC3, LRRK2, MYLK, OPHN1, PARK7, PIP5K1C, PPP3CB, PPP3CC, PRKN, RAC1, SCAMP5, SNX9, SYT11, SYT7, VAMP4, VPS29, VPS35
